Organism: Mus musculus
Source: Gene Ontology annotations
Aspect: biological process
Evidence codes: IEA electronic annotation; IGI genetic interaction; IMP mutant phenotype; ISO sequence orthology; ISS sequence or structural similarity

Genes annotated directly (3):
- Ceacam1 (CEA cell adhesion molecule 1): involved in, IMP PMID:15467833; ISS; ISO
- Lims1 (LIM and senescent cell antigen-like domains 1): acts upstream of or within, IGI with Lims2 PMID:24058607 | involved in, IEA
- Lims2 (LIM and senescent cell antigen like domains 2): acts upstream of or within, IGI with Lims1 PMID:24058607 | involved in, IEA

Genes annotated directly: involved in, ISO (4):
Cpb2, Cdkn2a, Smo, Ceacam2

GO term: negative regulation of hepatocyte proliferation
Any process that stops, prevents or reduces the frequency, rate or extent of hepatocyte proliferation.
Identifier: GO:2000346
Parent terms: is a negative regulation of epithelial cell proliferation; is a regulation of hepatocyte proliferation
Regulates: negatively regulates hepatocyte proliferation
